Organism: Homo sapiens
Source: TFLink, small- and large-scale evidence (part 2 of 4)

Targets, continued:
YKT6, ZNF117, MGMT, LRRC4, POLDIP2, ADSS1, GTPBP6, HEXA, MAP1LC3B, AGFG1, TGFB1I1, AKNAD1, TFAM, GMIP, SLC37A3, WWTR1, UQCC3, DIPK1A, CLCN2, TNFAIP3, INTS7, COPZ1, PGBD5, CCDC124, ZKSCAN1,
MVB12B, NSG1, WDR74, NOP16, TRIM58, EDEM2, ALDH7A1, PPDPF, FARSB, UTP20, MNMIP1, PSMD11, TASOR, H1-10, RASEF, GLB1L, LBX1, CEP78, TRIM13, GUCD1, ELP1, ADPRM, UBR1, EXOSC5, CORO1B,
PHTF2, SLC9B1, PDS5B, VAPA, STK38, ZNF639, LRRC61, RPL26, AAK1, CRYBG3, AREG, TMED9, DERL2, PCNX2, DEPDC1B, NOPCHAP1, RAD51, SH2D5, SIM2, P4HA1, SLC51A, DISP3, KHNYN, DMGDH, NGLY1,
TAMALIN, CFAP298, SRSF8, WDR18, DAPK2, OAT, ATP1B2, CASP8, C5orf22, ITPRIPL2, PCDHGB5, NIPBL, YWHAZ, VPS8, KBTBD4, MFAP3, CENPL, SEPSECS, NRBP1, STK17B, OCLN, CDC42BPB, DDX55, PLK3, YTHDC1,
POLR1G, MFAP3L, GPS2, ZNF319, CBR1, ZZZ3, DCK, ARPP19, RFFL, SLC25A16, C2CD3, DGKK, FLOT1, ANO3, KAZALD1, NENF, XKR6, FRA10AC1, ZNF765, FAM120AOS, PROSER1, PPM1N, CHMP6, RNF6, ZMYND11,
MRM2, MTCL2, GATAD2A, MIS12, LAMA5, MRPL24, TCAF1, KBTBD6, SMARCB1, ANG, FXYD5, AHCTF1, ZNF653, MATCAP1, ATG10, PAFAH2, HOXB6, TTBK1, LYST, ZNF445, DCUN1D3, SYT1, IREB2, TMOD3, ATOH8,
MRPL21, IRAK1BP1, STX12, CDCA7, NDUFA7, REEP2, JDP2, MAGI1, BCL11A, B3GALT6, YDJC, H1-2, CARMIL3, FCHSD2, DENR, CMTR1, PIDD1, LRSAM1, GOLGA2, THEM6, SOAT1, MACROH2A1, HMGCL, ZNF800, NSUN4,
BLOC1S1, ADAT1, PLEKHO2, LRRC34, YLPM1, UBE2E2, DDX56, TRIP11, SLC71A3P, NR1H3, SMC3, RAB6B, POP5, ENTPD6, ZHX1-C8orf76, CIB1, CHD3, BSN, BRINP2, HIF1AN, SMKR1, EMC2, SELENOH, PARP8, ASNS,
CHD1L, TICAM2, PARP14, RNF227, FKBP15, ASTN2, JPH3, YTHDF3, C16orf86, BMF, CETN2, PALM2AKAP2, PCOLCE2, POGZ, SLC35C1, CMTM4, LUZP1, FXYD6, CHORDC1, DCAF13, ETV1, FZD8, TRIM35, NME4, TBC1D22A,
RSAD1, ARHGAP24, MGAT4A, APPL1, REXO4, HSPE1, NMD3, NUTM1, TM2D2, PRDX4, BRD1, LAYN, ALOX5, GALK2, LRP5L, BIRC5, MYO5A, AK6, GGNBP2, TPRN, SSH1, SYNRG, SCAND1, PPFIA2, CYREN,
EIF2B2, SGPP1, CACNA1G, GASK1A, TMA7, COL4A3, INKA1, PTPMT1, PLAC8, ACAA1, MPC1, CDC42EP2, SLC13A5, EOGT, MAPRE3, OSER1, CACNA1E, BOLA3, AUP1, TBC1D9B, RUNX1T1, CHERP, TLCD3B, LDHC, NDRG3,
PCGF6, GNL3, RBM39, TFB1M, MRPS21, WDR11, NKIRAS1, PABIR2, KIAA1671, MIA2, KBTBD3, DYNLT3, ASPNAT, GEMIN4, TMEM184B, MRM3, CCDC102B, PHGDH, DENND3, UPF3A, OXGR1, ETFB, HOMER3, ZNF490, EXOC6,
DIP2A, WNT3A, APMAP, STK25, COA3, UNC13B, EFNB2, DGKH, POLR2M, POGK, ZNF529, ZNF214, VIM, EFNB1, COL19A1, MOAP1, WEE1, XRCC3, SHISA2, PBK, KLHDC10, PRSS35, TSNARE1, WNT7B, BAG2,
TPPP, LYPD1, AP4B1, SAMHD1, ITFG1, SLC10A3, DNAJB4, IL40, PI4K2A, B4GALT2, BTNL9, KDM1A, MYH14, CTSH, MLEC, SGSM3, RSAD2, DPYSL4, MARCHF6, PHPT1, CUTC, CRAMP1, LSM5, MBP, CYSTM1,
ASB13, ERG28, RALA, RPS5, TRIAP1, DSCAML1, PIGL, LASP1, GINS2, NRDE2, ATOX1, RAI14, EPAS1, NOL7, HEY2, ZNF410, IL34, DFFB, NRG1, SCML2, RUNDC3B, MAT2B, ATPAF1, AAMP, BRF1,
RNF38, NDFIP2, CYP27C1, RIMS4, PLK1, MAP3K3, CDH24, GFER, STRADA, ADIPOR2, KARS1, IFI35, FAM43A, RTN1, HDAC5, TIPIN, HES1, RAB23, TIMM23B, SLC27A4, GLG1, IFI27L1, PRMT2IP, LAMC3, COX15,
CAPN1, DIXDC1, TIMM8B, KRT10, ZNF337, RNASET2, INTS2, SYN2, PHF24, ZWINT, TCP1, ZSCAN18, MGME1, SIGMAR1, TDRD7, TSPAN14, TBX3, CSPG5, C1orf50, ATP9B, PEMT, HACD2, BTBD7, ABHD17A, NUMBL,
YJU2B, CADPS2, TBC1D2, RPL4, ELF2, AIFM2, ETS2, CHST15, VPS13C, GDAP1, SERTAD1, IFRD2, AMPH, MICB, GPRC5C, EBPL, C10orf143, SP110, NAPRT, ADAM28, PIK3CA, GPHA2, KIAA1958, SPSB3, RNFT2,
EIF2S3, NBEA, GATD1, SLC8B1, BCL2, CERCAM, SNN, C19orf73, PGF, CRMP1, BEND6, INO80D, KDM5A, SPATA13, FGF18, KLRC4-KLRK1, B4GAT1, MZF1, ZNF667, STX18, STYX, PDCD10, GRIPAP1, HSD17B7, ASPSCR1,
TPT1, SUPT20H, HMGCS1, MCM6, ERCC6L2, MARS1, CHN1, ARSB, FUBP3, ATP5MC2, NPEPPS, FANCI, ZZEF1, HACL1, HEYL, SLC7A9, ALDH18A1, PARP3, KAT2B, FBLN5, CYB5R5, DAGLA, TMEM63B, NMBR, CCDC28A-AS1,
RIMKLB, IPO8, HSPA4L, KCNQ5, VPS4B, EPN3, PITX3, STMP1, TLCD4, DENND6A, CCDC134, RACGAP1, TMEM131L, SLC25A32, DNAJC17, TMCC1, RPL29, PLCL2, CDC42, HAUS5, RNF20, NUP50, MIS18BP1, TRIM8, RASAL2,
CANT1, AP1G2, VGLL3, ZDHHC1, NQO1, FLII, TBC1D10B, YIPF6, MCRIP1, TPR, SMIM29, JUND, PCMT1, MCAM, LRP8, TMEM256, C1orf216, SRP68, RAB11A, YWHAB, GDPD5, DNAJC10, TCERG1, HOXA13, ISM2,
SESN2, STAMBP, RIOX2, TRAP1, NDUFAF4, C2orf76, UGDH, TAF15, SEC11C, AHDC1, STAT6, COX10, IQCK, ZNF692, RPS16, PAK5, BCL9L, UEVLD, UPP1, STXBP4, UGP2, KDM5B, MTR, POLR3K, TAP2,
PARVA, EFNA4, SF3B1, LIPT1, SPRYD3, SYNCRIP, PSMB3, CDON, RAB40C, EEF1A1, WDR86, CCDC77, MRPL36, FEM1A, SQLE, EXOSC8, TTC4, UBXN2A, NPAS3, IFT80, ALAD, WNT7A, KIF3A, TTLL6, EDEM1,
NANOS3, HELB, CCT2, PLPP4, C3orf70, LSM2, MED17, CCNI2, FTH1, CCN2, TPRKB, GTF3C6, LDAH, CCDC24, SMAD6, BNC2, ATP5PO, CTHRC1, CHMP4A, ATP10D, TUBB4A, BTBD3, CSTF2, NRP1, DNAJB2,
RPS6KB2, STX16, HSPA1B, CLTB, SOX7, ALKBH4, FBXO25, KLHL23, NDUFAF5, TANGO2, ENKD1, AFAP1L2, MITF, AP3B2, BUB3, KMT5A, FKTN, HDAC3, WDR6, SHF, MTIF2, BRK1, CDK5RAP1, TXNDC11, PLCXD1,
CYFIP1, MSMP, TRAPPC9, PARD6A, DPH3, TBL1XR1, DMAC2, AMOTL2, CUL7, TMEM259, CPNE8, IMPDH1, PTK7, LTBP1, ETFRF1, MYO5C, SLC35F3, BUB1B, NEK2, ATP11A, KPNA5, KIF5B, MRPS2, LIPA, FADS2,
CFAP410, MRPL28, NUP107, EPM2AIP1, PPM1H, CFAP57, DFFA, SLC25A11, EYA4, GRK6, STX3, TSR3, AP5Z1, DOK1, SOCS4, MAGOH, RHEBL1, DOP1B, DHX57, ECI2, PFAS, RDH10, WDFY1, GPX8, TOMM6,
MRPL46, ACBD7, BRD10, PELP1, ZCWPW1, ELMOD3, PPP2R2D, MIR9-1HG, ZNF282, ARID1B, LRR1, SLC24A1, RABAC1, ACSL5, CHRNA4, MCOLN2, SGSM2, ACP6, CCDC40, POMK, SETBP1, MTA2, DIAPH1, RBPMS, BORCS7,
SAXO5, RNF168, TSEN54, ACOT7, VDAC1, FBLN7, SIRPA, MITD1, DVL2, ITPKC, EPRS1, HERPUD1, FOXD3, STAC, LRRC47, NIT2, AK1, KIF20A, VKORC1L1, MIGA1, BOP1, ST6GALNAC2, AP3M2, THNSL1, RBSN,
MED15, MTMR2, HK1, ABCD1, EEA1, TFDP1, GPATCH8, OXR1, PARS2, GNAI1, SYT11, RAD23B, CCDC125, CCDC34, OPRK1, SH2B1, HOOK1, PIK3C3, YTHDF1, RPL13, DSCC1, PLA2G12A, SLC25A25, MRPL19, MRPS33,
FILIP1L, WIF1, TMEM267, IQGAP2, H2AC7, MRPL55, TMEM154, GLYATL1, MTM1, PHLDB2, KLC2, RNF32, CISD2, LYRM1, BACH1, SNX3, EREG, CSNK1G2, TXNL1, PDLIM2, RAB34, UBL5, SPESP1, NFIL3, C1orf56,
ARHGAP29, IDH3B, DET1, ANKRD7, P3H3, TOR3A, CRLF3, TM9SF1, RGS9BP, CPSF4, APOBEC3F, FRYL, RC3H1, MBD3, CDYL, GNPTAB, SHISA5, CDIP1, UCK1, SKIC3, CAPN15, LRRC14, ING1, ZNF646, ZBTB21,
CHPT1, TLE3, SPTBN5, CHD1, RAB3IL1, SNX33, S100P, ARRDC1, ARF6, PCIF1, XPA, SRGAP3, NAXE, GARS1, PPOX, ARMC5, C12orf42, KATNB1, SPPL2A, TP53I13, SCMH1, PCDHAC1, TP53BP1, TEPSIN, CAPNS1,
FBXO38, WDR25, CAMKK1, UBE2L3, TRMT61B, ZRSR2, BCAT1, REX1BD, ITGA1, AFG3L2, HDAC11, EPHB1, ATP5ME, KIAA1217, MVK, ATXN7, CBL, SNRPD3, DDX41, PNKD, EEF1A2, KDM2A, CHD5, ZBED8, ADCK5,
CAB39L, GNGT1, INCA1, CYB561A3, PSD2, RNF182, C8orf76, FFAR4, SNX7, DYRK3, MANF, CADM4, MRPL45, ORAI3, APRT, SPAG1, VRK2, STARD3NL, MECP2, FAM162A, SLC61A1, NACC1, EXOSC10, LRRC8D, HS3ST2,
SND1, GARNL3, NEK1, MINK1, ZNF611, NDRG1, ALK, LAMTOR1, PNMA2, APOC1, RSF1, DTD2, MAU2, CD2AP, ITPR2, TIAM2, KLHL8, ANAPC1, EIF3M, PXN, EXOSC7, JADE1, FANK1, COL17A1, SH3TC1,
TENT4B, CLIP4, NDUFB6, ARHGDIG, MYO1A, GPSM3, CUX2, CLIC1, RNF217, SMPD4, MTERF2, PSMC2, AKAP10, SSBP1, ARFGEF3, ARL5A, POLI, CCP110, ZNF92, GAS2L1, SCOC, EXOSC1, SACK1D, TRMT5, CUL4B,
UBE2D3, CACNA1C, ZNRF2, ESPL1, NIPAL4, NOTCH1, TRIM47, EWSR1, PET100, FGD4, FAM184A, TULP4, NR4A2, KYAT1, FAM86B1, IFITM3, MCC, YAF2, ANKRD29, CISD1, ARPC1B, RPLP0, GOLGA4, IQSEC1, MYRF,
CCDC62, CFL1, CLTC, PNPLA7, MLST8, GGA1, NUCLEOLIN, CCN1, MAP3K6, COPS3, ZFAND2A, C1QL4, L3MBTL1, ULK1, MAK16, RCL1, PLCB3, RAPGEFL1, SNX25, TF, GTF3C2, SMIM43, USP27X, ZNF343, CREM,
GPATCH4, GDF5, COX6C, EIF2AK1, JOSD2, LIFR, RFX7, SH3BGR, ST8SIA6, RACK1, BLOC1S5, HPRT1, FZD7, ESCO1, NEK4, ESPN, GTF3C3, B4GALT5, LRRC59, STX11, INTS11, C1QL2, CEP164, ZNF740, GJC1,
PACS1, PAXBP1, TONSL, RNF170, FEZ1, MIS18A, TNK2, MYC, FAM167A, BLTP2, SEPTIN5, ZFAND1, DNAJC6, PKD2, TCEAL9, DDX21, SPON2, ZBTB44, KREMEN1, VSTM2B, DGCR8, ADAMTSL4, ARHGEF18, GTPBP2, ITGA11,
TMCO6, MRPS22, SLC29A2, GRK2, SH3BGRL2, SKA3, NUDT9, BBIP1, ACVR2B, HASPIN, COA4, BMP4, EIF2B5, LNX2, MRPL39, CHCHD2, UNC119, ARMC1, APC2, QTRT1, ZNF277, FSAF1, ADAMTS18, ACYP2, CHD7,
SCLT1, ABI2, ALKBH7, CCDC126, WDR26, SLC26A2, RNF138, ATRN, LAMA4, ZBED4, OTUD7B, MRS2, PANK2, NDUFV3, FKBP5, TNFSF10, TMEM120A, DUSP28, GSPT1, PCLAF, DEPDC5, ZBTB1, NELFCD, ITGA9, PRIM2,
ZFP69, GATC, NKX2-1, BSG, CD164, DCUN1D1, SYT4, FLNA, TAF6L, GINS3, ARHGAP5, CUL4A, EMID1, UNC45A, PPP4R2, HDDC3, CCDC136, IQGAP1, KCNH1, COG8, RIN2, MYCBP, CARD19, EBAG9, ZBBX,
CCDC22, GATAD2B, NFU1, RAB18, TMEM50B, CTXN2, FGFR1, TUSC3, NOC4L, ZFAND3, CCNA1, PROS1, EGR2, ZNF10, TAF9, ABLIM1, PPT2, IL18R1, CAMSAP2, HAGH, ARHGAP12, GADL1, SCRN3, MBTPS1, CD72,
GREB1L, SLC31A1, SNX17, PXT1, ZNF438, TXNDC9, LEMD3, JAG1, RDX, NSUN5, POLM, SPIN4, CAMTA1, COPS9, DYNC2H1, ID4, DLK2, RPL24, TTC38, NUDT19, NAALADL2, MRPS27, G6PC3, KCNK2, MROH8,
DHX38, ZSCAN16, UCHL3, SURF2, C10orf53, EIF1AX, EIF2A, FRG1, LSMEM2, ADCY6, NOP58, RSPH14, FLVCR2, RAVER2, IGF1R, AP2M1, PRDX6, PRKDC, SPRY2, CPEB4, MCM4, PERM1, ECE2, ZFYVE1, TAF4,
RMND5A, NARF, BBX, CAPZA1, NOL4, CWF19L1, RPL6, PAWR, STYK1, SYCP2, DDX3X, USP28, ZNF184, ZNF558, STARD6, PNPLA6, FAM149A, ARMC6, LATS1, MRPL47, PSME3, CKAP2, SLC25A26, MKNK2, CYP4F22,
VPS54, ZSWIM6, MAN1B1, DAXX, GINM1, POLK, KCTD2, PDCD2L, PLEKHG1, ARL2, ZC4H2, ABHD13, RNF220, BAIAP3, XYLB, RHCE, SLC2A13, CLCN4, DTNBP1, LATS2, RIC1, FOXA3, TRIM4, BUD23, NUP42,
EXOC8, PRKAA2, TMEM86A, MIER3, WDTC1, CHRM1, LPAR2, PREX2, LARP4B, KDM6B, BRD3OS, STK10, ASAH2B, VAV2, COQ2, VTI1B, KRIT1, PLEKHA3, NR1D2, KMT5B, PPM1L, CMTM8, NPY1R, SUMF1, ITGA2,
SPINK1, DNAJC14, UBE2N, FLVCR1, GPD1L, LTO1, SFTA3, GRIFIN, DDX59, CMPK1, PIK3CD, ARHGEF6, TADA1, ARHGAP6, TM9SF2, SLC9A1, CDC42SE2, EML6, BEST2, KDM3A, RPS15, PCDHB13, ATP6V1B2, RABL6, IPO9,
SMYD3, RBFA, RCOR1, ASAH1, HSPA9, CDK11A, ZCCHC14, ADAMTS16, PLSCR4, PCDHGB1, FYTTD1, LRP1B, SPOCK3, PPIL2, ADAMTS9, CD274, YWHAH, CCNY, TGFBR2, DUS1L, YARS1, MYADM, APLP1, HBA1, PLCL1,
CNOT8, NES, TOM1L2, RPL31, LENG8, ZNF526, PSPC1, SIN3A, SMCR8, APEX1, SERPINF2, IRX5, URGCP-MRPS24, HAVCR1, KDM4C, PRRG4, RILPL2, GTF2H2C, CXCR4, BCL6, TMEM101, SAV1, ZNF621, NRG2, PLEKHJ1,
IDH3G, PFKL, DDOST, NXT1, IP6K2, NUCB2, CPOX, TBK1, CFAP52, REEP4, ETNPPL, MKKS, CNIH4, PLCXD2, LYPLA2, RAB10, XAB2, TXNDC5, PINX1, MIIP, IDNK, GRM5, OXNAD1, SAMD15, RGS3,
MRPL10, MMP2, EXOSC4, RTEL1-TNFRSF6B, TUBGCP3, MIMS2, MTMR11, TNFRSF21, HPS3, DCAF5, SEMA3F, VPS11, RNFT1, MAPK8IP2, NACC2, NRCAM, ARPC4, DLG1, RPS10, MORC3, LMCD1, ARID4B, METTL6, MTRES1, CENPC,
MYNN, TRIM50, SZRD1, TMEM219, GREM2, IMPDH2, DGKI, LPCAT1, AATF, CELSR3, TTC31, JRK, MPHOSPH6, MAP3K13, CDC42EP3, TTLL4, FRMD6, KLRC4, INTS4, HMX2, APOH, FTL, C8orf34, ODAD4, GPATCH11,
EXOC4, PSMD14, CLPX, RCN1, LAPTM4A, OCIAD1, PNMA1, MAP1B, FH, AAR2, RRP36, LBR, ADRA2B, ENY2, RIOK3, PDE7A, CLXN, CNRIP1, UHMK1, SPOPL, RXRA, NOL10, CFAP221, TLX3, B4GALT3,
DNMT1, RNASE11, PALM, ZNF512, DCLRE1A, MPLKIP, DKC1, ATP23, GBX1, SLC25A22, KIAA0040, MED29, NTNG2, PHAF1, TAS2R14, TEAD1, SIPA1L3, WDR45B, TGFBRAP1, KLC3, KIF26A, EP300, EIF4H, COX5B, XRN1,
CNOT10, TJP3, MRPL27, SLC30A7, KMT2B, POLR2B, TNNI3K, CCDC66, COCH, MALSU1, FLT1, NEDD9, PHOSPHO2, MICOS10, ZNF687, RNASE4, CALML4, BRF2, USP15, RAB30, GLIS1, ACTR3, USP37, VAT1, SERTAD3,
JAM3, TTYH3, RDM1, WASF1, NSRP1, ARMH4, NUS1, NME1, CTSB, DAP, ZFP28, FSIP2, RRM2, TLN1, AKAP7, PARPBP, BICDL1, ADAT2, SDHD, ABHD10, DPF3, PUS3, ULBP2, DDX25, PPP1CA,
UBE4A, INSR, HSPD1, MEX3C, NAA60, CRYM, RSRC1, DHX29, TMEM175, HINFP, ADCY3, ACSS3, LUC7L3, RAI2, TBC1D10A, PTPRN, C18orf21, CNTNAP5, SEC22B, ERCC3, CDH22, SF3A1, KRT80, ZHX1, EPHX1,
REEP5, CSTF3, E2F5, NOL12, SMPD2, LGMN, BCAS3, DENND4B, VASN, DGLUCY, POFUT3, GYG1, TRAPPC8, RSPO4, CAMTA2, MCFD2, IGLV1-44, CEBPA, NDUFAF8, MARCHF8, MED12L, APEX2, TMEM268, COPRS, SLC27A1,
PABPC4, SNCA, CABCOCO1, MOGAT3, INTS14, SMPD3, KAT6A, ERCC6, TRMT1, SSR3, UBOX5, PSMA7, CEP135, KBTBD11, ZNF181, FBXO11, CASP7, GALNS, NEMP1, PPM1K, TFR2, ERGIC2, C18orf54, TNIK, POLR3C,
KIF9, PIM3, PRPF4, FBXW7, SHLD2, FZD5, PCED1A, RARS1, C14orf39, ZNF658, SNTB2, PRUNE1, SLC35D2, C8orf58, ALG6, LMBR1, SLIT2, NOM1, PTPRA, MTHFD1, DNAJC18, ATN1, FHIP1A, AK4, EFCAB13,
POPDC3, RNF11, SLC9A6, ZNF609, NDUFS3, GULP1, LRRC17, RRP12, SLC60A2, MAD2L1BP, FAM20B, UQCC6, AKR1D1, ME2, GABRA2, DTWD2, IPO13, PLEKHM3, WASF3, COL13A1, B3GAT3, ISL1, C10orf67, FZD9, MMS19,
TSHZ2, RNASEH2B, OTX1, FHAD1, UBE2Q2, CASP6, CCHCR1, ZNF853, TMCO1, FPR1, C1orf53, POLD3, HLCS, MAP3K8, KCNK13, FLI1, SPINT2, TRAPPC11, FDX2, SIK2, TNFAIP2, H2BC12, PAQR9, TMEM132B, PSMA4,
RBM22, VMP1, TYMS, DOCK5, BEAN1, EPB41L4A, SPRING, TTC9B, BRME1, KMT5C, TEDC2, SCD5, HTR1A, YPEL5, USP6NL, DHFR, NEFM, NLGN3, PDGFRA, CDC37, PDXDC1, CEP57, ANKRD18A, SCAI, P2RX2,
CHST9, RTN4RL1, DMAP1, FADD, N4BP2L1, ATP2B2, SURF1, TMEM145, RLF, RUNX3, SANBR, HNRNPUL2, H2BC11, WWC2, PLXNA4, PPHLN1, FBXO31, P4HTM, SMARCAD1, BARHL2, ENTREP2, ASAP2, DAPK1, TRIP13, HNRNPK,
GSG1L, USP4, ZSCAN5A, PPAN, BNIP3, ADORA2A, GMDS, TIMM21, FAM76B, CIB2, NPHS1, CENPQ, ZCCHC2, THUMPD2, POLN, GLS2, CDKL5, MYSM1, BTF3L4, SAP30L, NEFL, SHCBP1, FSD1L, PCSK1N, LPP,
VDR, ANKRD54, GUCY1A2, CSMD2, RASL10A, MYL6B, RANBP2, MPPE1, RHBDD3, BMP1, ENO2, ZNF267, MCCC1, LRRFIP1, THAP6, INO80C, SDK2, XPO5, SLC2A10, MEIS1, KIF20B, SLC35G1, LRG1, TNRC6A, PPL,
ATG101, FAM174A, PEX26, TFAP2A, PLS1, PTPRG, HNRNPA0, REEP1, ZNF383, GPHN, EMC1, GRAMD1A, RNF126, PRODH2, EPHX2, DUS4L, MBD1, FAM50A, ARRB2, ZNF140, KRI1, HACE1, ZNF251, EPB41, B9D2,
ACKR2, MMP17, ZNF398, TOGARAM2, STARD9, UBR4, FOXF1, ATP6V1G1, L2HGDH, HEXIM1, GLUL, CNTD1, PIBF1, POLB, POLG2, CXCL2, ABCA5, SPAG5, ABCC5, TBC1D7, GBX2, CPNE1, RGL2, DNAAF1, NME2,
NHLRC1, SCAMP1, SP8, ZSCAN2, PPM1B, LEF1, OTUB2, SH3D19, AKR1B1, SLC25A28, PTCD3, ZNF573, NABP1, INPP5A, TMTC1, SLC44A1, KCNJ6, SETD6, ZNF335, IMMP1L, TNRC6B, HECTD3, ZNF669, TRIM7, EFR3A,
FRAT1, MERTK, COIL, NFIC, SEC63, WDR59, IL10RB, EME1, PCID2, PHF13, PGRMC1, DIABLO, ADO, CRIP2, SSH3, SLC43A2, ZER1, TBC1D8, SCARA3, NPAS2, TRIR, PEX39, DDX24, PSME2, SLU7,
KDM2B, SNAI2, SARM1, CHCHD5, ROR2, ID1, MTURN, ESRP2, TNFSF12, USP35, TIGIT, IER5, DUSP6, PCBP1, DARS1, VKORC1, SH2D7, MYZAP, CFAP144, KLF10, IRX3, ZNF575, NEDD4, WDPCP, VPS52,
KMT2A, FAF2, NR1I2, LAMB2, CTPS1, THRB, IKZF4, HNRNPA1, DKK3, COL21A1, MAPT, HEBP1, HOXD13, NCAPH2, MCM3AP, SEMA6C, GNA13, USP1, NRAS, NEGR1, MAX, ZMYND15, ABCA7, MAPDA, LYPLAL1,
SOS1, CREB3L4, AKR1C1, ELOVL6, HIGD1A, TEX10, SDCCAG8, FBXO21, HGS, SCAP, SFXN4, NFYC, POLL, DDX11, TSNAXIP1, CALM3, MESP1, LEMD2, RANBP10, AFAP1L1, IRF3, LPGAT1, USP32, THOC1, RAB43,
ALKBH5, NFKBIE, ALG10B, TBCA, ZNF354A, RPL7L1, NRDC, RNF141, MAPK8IP3, TINF2, NUSAP1, NUDT16L1, ZNF148, GNG5, CBLN1, FAM216A, CLDN16, WDR13, CDC34, FZD3, ZNF177, CCDC171, TIMM22, TXNL4A, SLIRP,
FUCA2, SCRT1, INF2, RND3, IFFO2, MARCHF10, GNPDA2, WDFY3, WNT5B, CD8A, ZNF816, CNR1, MKS1, ARHGAP17, SKIC2, TJP1, TMEM144, QKI, ARV1, CCDC86, TCF7, TMEM39A, TMEM143, SLC13A2, PARVB,
SUN1, WDR48, ERAP1, FKRP, ILDR2, MIER1, KRR1, AGPAT1, CAMK2G, MLX, GRIA3, GSTP1, MTBP, GID8, LPCAT4, ZNF843, CNBD2, ZNF446, NECTIN2, GRHPR, TMEM253, COX20, ACAT2, TUT7, HEXB,
LETM1, ERN1, DNM1L, RNF4, STK11, EYA1, GMFB, PIGA, JARID2, CADM1, DDAH2, NUP88, SPRYD7, KLHDC4, TSR2, CELSR2, CCDC150, NIF3L1, SCAMP3, PCDHGC3, SPHK1, SQOR, ANKRD37, SSR1, GLMN,
MLPH, PARP9, MAGI3, ATL3, NCAPG2, HMGCLL1, STARD7, PRDM4, KCNA1, ATP1A1, ZNF580, RASD2, TMED6, NOS1AP, SRD5A3, CPED1, BTG3, LRRC8E, FUOM, NR2F6, EFHC1, BRICD5, ATP7B, ROBO3, CELSR1,
SNRPG, ACTL6A, LYSMD3, USB1, POLR1D, RESF1, MAF1, MAP4K5, SELENOP, IARS1, VWA8, DLEU1, YRDC, SNAP29, PDK2, RWDD1, SLC71A2, PRPF31, PDE5A, BRWD3, EVL, ULBP3, DIAPH3, TRIB2, HP1BP3,
MST1, PRDM11, NLRX1, QRFPR, TRA2B, HOXC10, HNRNPUL1, RNF7, RNASEH1, BCL2L13, PEX5L, SLC43A1, DGKA, GPR160, F7, CLOCK, NOTCH2, DYRK2, SYCP2L, NFATC3, C1GALT1C1L, MTFMT, TIMM10B, CYP2A6, UACA,
ZNF81, MPND, FOS, GNPTG, VGLL4, CHGB, API5, CTBP1, RPS27A, CARD8, PDE8A, IRF1, NDUFB2, GPR83, DYNLRB2, RPP25L, OMA1, SGSH, LIN9, SLC31A2, TPBG, CDCA7L, TM2D1, MYEF2, NT5C2,
EZH1, MYO18A, ASTE1, MAP3K12, SF3A3, TDRKH, C1R, DHRS11, PLEKHH3, NFATC4, JKAMP, PPTC7, MELK, PRC1, MYL6, HYPK, PTPN23, KIF4A, PLAAT3, TMBIM4, H2AC6, PIP5K1A, ARHGEF11, FAM163A, CFAP90,
DLGAP2, NECAP2, PLD3, ZNF384, FRS2, GTF3C4, MOV10L1, LZTS1, GSK3B, BCKDHA, PGBD3, FASTKD5, ADAMTS20, URI1, SLC39A10, SRPK2, COG7, ATP6V0E1, MICU2, SNX4, TCF7L2, CRTC3, MAP1A, AKAP13, ZNF565,
LCN12, SFMBT2, SH3GLB1, DPP4, CTNNBIP1, TMEM181, PHRF1, CASZ1, IKZF3, GRIN3B, POLH, CHCHD1, THAP9, FAM220A, CLASP1, MSC, MACROD1, PRPF40B, UXT, PHF6, C11orf71, METTL2B, CHMP1A, COXFA4L2, PCGF3,
ATP6V1E2, KCNC1, DPYSL2, TRPV3, BCAS4, MCOLN3, TTC19, H2BC15, HDAC2, TRADD, RCE1, SCN9A, ATG16L1, TAOK2, TTC13, MKRN3, RHOT2, ANKRD62, SPTB, IGLV1-51, GOLGA8A, VIP, ENTR1, CLK3, PBRM1,
AZI2, PHF7, PEX16, POMT1, NAV2, POLR3A, TCEANC2, OXA1L, GTF2B, BTN2A1, STK35, PTPDC1, MFSD11, STK33, TCEA1, RPL36AL, SLC46A3, YIPF3, DOCK9, KRABD4, MRPL12, GADD45B, SEC16A, SECISBP2L, SRCIN1,
DDX19A, MRPL17, PSMD1, TMEM203, CAMK1, ZBED8L, RIPPLY2, TK2, SMYD4, EPB41L1, PPP5D1P, NIPAL1, CHD4, TPD52, CLPB, ADARB1, NOB1, OSCP1, ABCF1, SCYL2, EAF1, TMEM82, LRRC46, DHX8, ADAMDEC1,
PLXNB2, SMARCE1, SLC12A1, TXNRD1, CCDC3, LYPD5, CPNE5, OAF, TM7SF3, ZNF324B, TMEM50A, SEC13, FAM222A, BLM, NOCT, RBPMS2, WDSUB1, CIBAR1, CEP19, FAM8A1, ZNF28, MAN1A2, MAP2, DDX42, FNTB,
NIN, CHIT1, ZNF189, UBE2K, GORASP1, KHDRBS1, RNF216, ZDHHC21, FSCN1, SHMT1, ZSCAN22, GOLIM4, UBE2D2, TFPI, BPNT1, TPMT, AADAT, RCAN1, TNFRSF12A, U2AF2, TBC1D9, ACSM2B, FAM161B, BDH2, TRIM39,
SMU1, NOL4L, ACAD11, RAN, LARGE2, NRXN3, AMMECR1, PPFIBP2, DCLRE1C, YWHAG, HARS1, ASIC4, ZNF790, HS2ST1, TRMT10A, SMLR1, B3GLCT, NDUFB11, NCKAP5L, KIF13A, BAMBI, TMEM242, OTUD4, DENND6B, LONRF3,
RSRP1, NFYA, SERP2, CPLANE1, MRTFA, LIMA1, PTPN13, B4GALNT1, CHMP7, PPP5C, FIGN, C5orf34, UBALD2, KLHL21, NIPSNAP3A, TDH, MSL2, BRWD1, DKK1, YWHAQ, ABHD11, DCP1B, DYSF, AFDN, FEN1,
FAM53B, CLUH, NAE1, ARPC5L, DHX33, PHF1, AFF3, CHFR, RPL18A, EHHADH, SNAPC4, UPF1, PCBD1, TMEM80, MRPL54, NPW, ARHGAP23, ASF1A, KCNA3, TMEM229A, UBXN7, MEX3D, MAD2L1, BLVRA, CTXN1,
FIGNL1, NCKAP1, DISC1, JPT2, KAT8, POC1A, RNF213, IFT140, SPART, KLC1, NFASC, RTKN2, ABT1, PRRT1, ABCB1, CHRFAM7A, SMIM19, OSBPL6, ALKAL1, LZTR1, ANGEL1, SATB2, PIP5K1B, WAPL, HOXB5,
ZNF668, NBPF3, GNA11, SLC9A8, METAP2, GEMIN5, IGFL4, ANKRD12, KIF21A, STX6, FBN3, ACAP2, EHBP1, CREBZF, THAP5, RAB6C, SETD1A, PPP1R7, SMIM14, CKLF-CMTM1, CRKL, GSTO1, TRABD, CREB3L2, MLLT3,
RPAP1, TUBB6, RRAGD, TOPORS, MYO10, RIOX1, ABCD2, ANGEL2, DUSP4, ADNP, CD44, ZGPAT, IL5, TADA3, SNX27, KIF16B, CNOT11, PHLPP2, CDKL3, CACNA1D, ATP2A2, PPM1A, FGF14, RUNX1, ARG2,
NCBP2AS2, ZNF33B, RMI1, CHCHD3, YPEL2, STARD13, POLR2L, MRPL22, RPLP1, LDB1, RAB13, ZNF655, EID3, PLK4, CADM2, PAPOLA, PPP3CB, ZFTA, PGLS, MAN1C1, FBXL19, C6orf136, LSM10, HSP90B1, PRPF3,
TRAPPC3, TUBGCP6, CNIH2, FOXB1, BMERB1, BCAT2, SLC17A9, MUTYH, KIAA1143, TMEM33, INSM1, NSMCE3, SLC22A4, CYP39A1, REL, FBXO42, IRF2BP1, SUSD6, CNP, RAB5B, PKIA, CHRNA3, CLIP1, HCFC1, HDIP1,
VEPH1, SATB1, RBFOX3, CCS, UNC5B, CAT, RAB3D, LONRF1, HPCAL1, ARK2C, CORO7-PAM16, ASB1, DEAF1, ZNF770, FNIP1, ZNF236, SHOC1, ADCY1, AGAP1, GPAT3, RHOBTB3, CIT, ABCB9, ESYT3, UBE2V2,
TFRC, PDCD2, BEND3, OCEL1, RABGGTB, ZBTB7B, CGNL1, RXFP3, ASB3, SAPCD2, MINDY1, CLASRP, LRRIQ1, NEDD4L, LYSMD1, WDR37, LSM6, DHRS4, KNOP1, ANAPC10, PBX3, SPAG16, CC2D2B, LGALS3, CAMLG,
C5orf24, DUSP14, SPTLC1, PHF5A, ATL1, NFE2L3, CHST11, CLN8, SOD2, PAXIP1, PCNX3, PNPLA8, EXOSC3, ZBTB16, DHX15, UBC, RBM47, UBQLN2, TENT2, CBFB, GPRC5B, AGPAT3, SLC29A1, SENP5, PLEKHA2,
CENPP, PIP5K1C, NUDT2, MRPL33, ZNF76, CTNS, TRMT11, WDR82, DGAT2, SAT1, C19orf38, SGTA, STIM1, MTUS1, ACTN4, TMEM248, SLITRK5, DPY19L1, LHFPL4, AZIN1, MMAB, CSF1, CACNB2, PLPP3, BANP,
SCG2, MRTO4, CIMIP2C, RBMS1, NIBAN2, PDHX, CHCHD4, SYT7, DUSP8, OSBPL9, DSC2, ULK3, FAM161A, ACSL3, TEF, NSMCE4A, TNFAIP8, LETM2, NECTIN3, NBR1, TEX9, ARHGEF39, CYCS, ZNF182, CHTF18,
AIP, CDH7, EGFR, TTL, CMC1, CCDC51, DRC8, C9, LARP6, PYGO1, PSIP1, SLC50A1, LMF2, ZNF461, CEP55, NOP9, TBC1D24, GDNF, NAA40, XPNPEP3, MRPL34, KLF7, NECAB3, NDNF, ISLR2,
SLC39A6, KCNA4, TCF7L1, MRPS18B, SYTL2, FIBCD1, STAMBPL1, ADRA2C, SIAH1, TNPO1, GSN, NAV3, PAFAH1B3, STT3A, TRNAU1AP, ZDHHC7, SEPTIN10, C15orf61, LARS2, CFAP20DC, TRAM2, TAF5L, ANKRD20A4P, GPR3, HDGFL3,
MARCHF4, KHDRBS3, FBXL20, IGDCC3, C17orf58, EN1, ADHFE1, LACTB, FAM111A, CCM2L, FSD1, DCLK2, CHRDL1, PRKAR2A, NOXO1, GRSF1, PRXL2C, CR2, KAT6B, EFNA1, GFOD1, ADRA1A, TMSB10, ISL2, GRM8,
PCSK2, GLDC, SRSF4, INA, ICAM5, BMPR2, ROR1, ZNF512B, LMBRD2, PRXL2A, USF1, FASTKD3, HAPLN1, TRAK1, NPHP3, ZNG1C, GPR27, RMC1, ODAD1, SPAG9, GCA, FMO5, PCBD2, MED26, USP30,
MYO1B, EPHA3, CAP1, CCDC85A, WDR91, MCM9, HSDL2, RHOA, CCNE1, BIRC2, GPR180, CYGB, ARID3B, ZNF782, NAT10, FBH1, MTSS2, RBM25, YEATS2, PRR5-ARHGAP8, EIF6, TSNAX, PLEKHA1, CAV1, MFN2

Transcription factor: ZBTB26 (zinc finger and BTB domain containing 26)
